absent neurohypophysis
Mus musculus, Mouse Genome Informatics, Mammalian Phenotype annotations of single-gene genotypes

absence of the posterior lobe of the pituitary gland

Identifier: MP:0013926
Parent terms: is a abnormal neurohypophysis morphology

Genes whose perturbation gives this phenotype (1):
- Psph (phosphoserine phosphatase): Psph<tm1a(EUCOMM)Hmgu>/Psph<tm1a(EUCOMM)Hmgu>
